Organism: Mus musculus
Source: MSigDB 2026.2.Mm, Mammalian Phenotype Ontology

Members (33):
- Aurka (aurora kinase A)
- Bard1 (BRCA1 associated RING domain 1)
- Birc5 (baculoviral IAP repeat-containing 5)
- Brd4 (bromodomain containing 4)
- Bub3 (BUB3 mitotic checkpoint protein)
- Cdc7 (cell division cycle 7)
- Cenpa (centromere protein A)
- Chd8 (chromodomain helicase DNA binding protein 8)
- Cops5 (COP9 signalosome subunit 5)
- Dmbt1 (deleted in malignant brain tumors 1)
- Fen1 (flap structure specific endonuclease 1)
- Fgfr2 (fibroblast growth factor receptor 2)
- Itgb1 (integrin beta 1 (fibronectin receptor beta))
- Lin9 (lin-9 DREAM MuvB core complex component)
- Mad2l1 (MAD2 mitotic arrest deficient-like 1)
- Mbtps1 (membrane-bound transcription factor peptidase, site 1)
- Mga (MAX gene associated)
- Mis18a (MIS18 kinetochore protein A)
- Mnat1 (menage a trois 1)
- Mtor (mechanistic target of rapamycin kinase)
- N6amt1
- Nbn (nibrin)
- Ndel1 (nudE neurodevelopment protein 1 like 1)
- Pold1 (polymerase (DNA directed), delta 1, catalytic subunit)
- Ppp4c (protein phosphatase 4, catalytic subunit)
- Pprc1 (peroxisome proliferative activated receptor, gamma, coactivator-related 1)
- Ptpn11 (protein tyrosine phosphatase, non-receptor type 11)
- Rae1 (ribonucleic acid export 1)
- Smarca5 (SNF2 related chromatin remodeling ATPase 5)
- Ssb (small RNA binding exonuclease protection factor La)
- Ssrp1 (structure specific recognition protein 1)
- Taf8 (TATA-box binding protein associated factor 8)
- Zfp24 (zinc finger protein 24)

Gene list: MP_INNER_CELL_MASS_DEGENERATION
a retrogressive impairment of function or destruction of the cells of the blastocyst that develop into the body of the embryo
Exact source: MP:0004965
